Organism: Homo sapiens
Source: Harmonizome dataset DGIdb Drug Targets 2026
Set type: drug
Association: protein-drug associations by data aggregation and curation
Measurement: association by data aggregation

Genes (16):
- MDGA2 (MAM domain containing glycosylphosphatidylinositol anchor 2)
- FAIM2 (Fas apoptotic inhibitory molecule 2)
- SLITRK5 (SLIT and NTRK like family member 5)
- COMT (catechol-O-methyltransferase)
- FGF2 (fibroblast growth factor 2)
- HTR1A (5-hydroxytryptamine receptor 1A)
- SIGMAR1 (sigma receptor chaperone 1)
- SLC6A4 (solute carrier family 6 member 4)
- ABCB1 (ATP binding cassette subfamily B member 1)
- BDNF (brain derived neurotrophic factor)
- HTR1B (5-hydroxytryptamine receptor 1B)
- CYP2C9 (cytochrome P450 family 2 subfamily C member 9)
- CYP2C19 (cytochrome P450 family 2 subfamily C member 19)
- CYP1A2 (cytochrome P450 family 1 subfamily A member 2)
- CYP3A4 (cytochrome P450 family 3 subfamily A member 4)
- CYP2D6 (cytochrome P450 family 2 subfamily D member 6 (gene/pseudogene))

Gene set: FLUVOXAMINE
A 5-methoxyvalerophenone O-(2-aminoethyl)oxime that has formula C15H21F3N2O2. (Chemical Entities of Biological Interest Ontology, CHEBI_5138)
Link: https://dgidb.org/results?searchType=drug&searchTerms=FLUVOXAMINE
